# non-collagenous component of interstitial matrix

Organism: Sus scrofa
Source: Gene Ontology annotations
Aspect: cellular component
Evidence codes: IEA electronic annotation

The non-collagenous component of interstitial extracellular matrices, including glycoprotein like fibronectin and elastin.

Genes annotated directly: located in, IEA (8):
CCN1 CCN2 CCN3 CCN4 CCN5 CCN6 DMP1 EMILIN1

Further genes annotated to more specific terms (32):
LAMA1, EFEMP2, LTBP2, FBN1, FBLN2, COL16A1, MATN3, MATN4, THSD4, EMILIN3, MFAP2, FBN2, FBN3, TNC, TNN, COL6A1, MFAP4, MFAP1, MATN2, THBS3, TGFBI, TNR, HSPG2, ELN, MMRN1,
THBS1, LTBP1, THBS2, MATN1, LTBP3, EMILIN2, MFAP5

Identifier: GO:0140149
Parent terms: is a external encapsulating structure; part of solid phase of interstitial matrix
Child terms with annotated genes: elastic fiber (23); tenascin complex (3); matrilin complex (4); thrombospondin complex (3)
